Gene list: TSFM
Species: Homo sapiens
Database: Harmonizome dataset Pathway Commons Protein-Protein Interactions
Description: Ts translation elongation factor, mitochondrial. This gene encodes a mitochondrial translation elongation factor. The encoded protein is an enzyme that catalyzes the exchange of guanine nucleotides on the translation elongation factor Tu during the elongation step of mitchondrial protein translation. Mutations in this gene are associated with combined oxidative phosphorylation deficiency-3 syndrome. Alternate splicing results in multiple transcript variants.[provided by RefSeq, Mar 2010] (NCBI Entrez Gene Database, 10102)
Link: http://www.ncbi.nlm.nih.gov/gene/10102
Set type: interacting protein
Association: protein-protein associations from low-throughput or high-throughput protein-protein interaction data
Measurement: association by data aggregation

Genes (48):
CDV3, YWHAZ, MRPS10, LRPPRC, MRPL46, MRPS2, MRPL21, CLPX, MRPL45, MRPS28, MRPS30, TUFM, UBC, MRPS27, MRPS23, MRPS5, MRPS9, MRPL4, MRPL38, MRPS26, MRPL22, MRPS34, TFB2M, LIG4, HSPD1,
MRPL18, PHB1, PTCD3, DAP3, LONP1, ACOT13, MRPL19, MRPL44, MRRF, MRPS7, HSPA9, MRPS25, PHB2, MCC, C1QBP, HSPA8, TRAP1, MRPL12, MTRNR2L1, TFAM, SUMO2, ERAL1, MRPS22
